retinitis pigmentosa 36
Homo sapiens, GenCC gene-disease validity submissions

Identifier: MONDO:0012523

Genes (1):
- PRCD (photoreceptor disc component): moderate (autosomal recessive, Ambry Genetics); strong (autosomal recessive, Labcorp Genetics (formerly Invitae)) PMID:16938425 PMID:20507925; definitive (autosomal recessive, G2P) PMID:16938425 PMID:20507925; strong (autosomal recessive, PanelApp Australia) PMID:16938425 PMID:20507925
